# Human cosavirus D 3C

Organism: Homo sapiens
Source: Enrichr library Virus-Host PPI P-HIPSTer 2020
Set type: human proteins that interact, or are predicted to interact, with a virus or viral protein
Resource: http://phipster.org/

Genes (72):
AMBP APP ATM AZU1 BRCA1 CELA1 CMA1 CTNNB1 CTRB1 CTRB2 CTRC CTRL CTSG CUL4B EGFR ELAVL1 EP300 F10 F2 F7 FIGNL1 FN1 FYN GRB2 HGF
HSP90AA1 HTRA3 HTRA4 KLK13 KLK3 KLK5 MSN NPM1 PCK1 PKM PLAT PLAU PRSS1 PRSS2 PRSS3 PRSS3P2 PRSS45P PRSS53 PSMC1 PSMC4 SERPINA2 SFN SPG7 SPINT3 SRC
ST14 STAT1 STAT3 SUMO1 SUMO2 TAP2 TARS1 TERF1 TERF2 TK1 TMPRSS9 TRAF2 UBC VARS1 VCAM1 VCP YWHAB YWHAE YWHAG YWHAH YWHAQ YWHAZ
